Set: MP_INCREASED_T_HELPER_17_CELL_NUMBER
Species: Mus musculus
Database: MSigDB 2026.2.Mm, Mammalian Phenotype Ontology
Description: increased number of CD4-positive, alpha-beta T cells with the phenotype RORgamma-t-positive that produces IL-17
Exact source: MP:0010219

Members (14):
- Unc93b1 (unc-93 homolog B1, TLR signaling regulator)
- Siglech (sialic acid binding Ig-like lectin H)
- Adcyap1 (adenylate cyclase activating polypeptide 1)
- Entpd7 (ectonucleoside triphosphate diphosphohydrolase 7)
- Ier3 (immediate early response 3)
- Dusp14 (dual specificity phosphatase 14)
- Bsg (basigin)
- Ackr4 (atypical chemokine receptor 4)
- Vtcn1 (V-set domain containing T cell activation inhibitor 1)
- Vsig4 (V-set and immunoglobulin domain containing 4)
- Zc3h12d (zinc finger CCCH type containing 12D)
- Il17ra (interleukin 17 receptor A)
- Nfil3 (nuclear factor, interleukin 3, regulated)
- Il2 (interleukin 2)
